# CBX6

Organism: Homo sapiens
Source: miEAA, NPInter mature

microRNAs (62):
- hsa-miR-1-3p
- hsa-miR-1205
- hsa-miR-1207-3p
- hsa-miR-1271-5p
- hsa-miR-129-1-3p
- hsa-miR-129-2-3p
- hsa-miR-1299
- hsa-miR-1306-3p
- hsa-miR-1323
- hsa-miR-141-3p
- hsa-miR-146a-3p
- hsa-miR-182-3p
- hsa-miR-184
- hsa-miR-200a-3p
- hsa-miR-206
- hsa-miR-218-2-3p
- hsa-miR-22-3p
- hsa-miR-224-3p
- hsa-miR-26a-1-3p
- hsa-miR-26a-2-3p
- hsa-miR-296-3p
- hsa-miR-298
- hsa-miR-29a-3p
- hsa-miR-29b-2-5p
- hsa-miR-29c-3p
- hsa-miR-30c-1-3p
- hsa-miR-30c-2-3p
- hsa-miR-3125
- hsa-miR-3163
- hsa-miR-3179
- hsa-miR-3190-5p
- hsa-miR-3199
- hsa-miR-3202
- hsa-miR-326
- hsa-miR-328-3p
- hsa-miR-330-3p
- hsa-miR-425-3p
- hsa-miR-4254
- hsa-miR-4261
- hsa-miR-4270
- hsa-miR-4292
- hsa-miR-4298
- hsa-miR-4324
- hsa-miR-486-3p
- hsa-miR-505-3p
- hsa-miR-518c-3p
- hsa-miR-539-5p
- hsa-miR-548o-3p
- hsa-miR-548p
- hsa-miR-552-3p
- hsa-miR-570-3p
- hsa-miR-593-3p
- hsa-miR-608
- hsa-miR-615-3p
- hsa-miR-625-3p
- hsa-miR-642a-5p
- hsa-miR-6835-3p
- hsa-miR-874-3p
- hsa-miR-875-3p
- hsa-miR-92a-2-5p
- hsa-miR-938
- hsa-miR-96-3p
